GO term: establishment of protein localization to telomere
Species: Saccharomyces cerevisiae S288C
Database: Gene Ontology annotations
Description: The directed movement of a protein to a specific location in the telomeric region of a chromosome.
Identifier: GO:0070200
Synonyms: establishment of protein localisation to telomere; establishment of protein localization to chromosome, telomeric region
Parent terms: is a establishment of protein localization to chromosome
Aspect: biological process
Evidence codes: IPI physical interaction

Genes annotated directly (1):
- RAP1 (DNA-binding transcription factor RAP1): involved in, IPI with SIR3 PMID:11689698
